positive regulation of receptor signaling pathway via JAK-STAT (GO:0046427)
Rattus norvegicus, miEAA, GO Annotations indirect mature

microRNAs (6):
- rno-let-7a-5p
- rno-miR-1-3p
- rno-miR-181d-3p
- rno-miR-193b-3p
- rno-miR-34a-3p
- rno-miR-34a-5p
